Organism: Homo sapiens
Source: Enrichr library ARCHS4 IDG Coexp
Set type: genes whose expression correlates most with the named gene across public RNA-seq samples
Resource: http://amp.pharm.mssm.edu/archs4

Genes (299):
ADAMTS7, ADGRG1, ADGRL1, AFAP1, AGAP1, AL672296.1, ANKRD11, ANKRD13B, ANO8, AP2A2, APC2, ARHGEF4, ARHGEF7, ARK2C, ARVCF, ASIC1, ATP13A2, AUTS2, B4GALNT4, B4GALT2, BARHL2, BASP1, BCAR1, BCORL1, BRI3,
BRSK2, C2CD4C, C7, CACNA1H, CACNB3, CAMK2N2, CAMSAP1, CAMSAP3, CBARP, CCDC184, CD276, CDC42BPB, CDK5R2, CDKN1C, CDR2L, CELF3, CELF5, CELSR2, CELSR3, CEP170B, CHRNA4, CHST8, CLIP2, CLIP3, CNIH2,
CNOT12, CNTFR, CRB2, CRMP1, CRYZL1, CSNK1E, CTB-167G5.7, CTIF, CTXN1, DAB2IP, DBN1, DCHS1, DDAH2, DDR1, DLG5, DLGAP4, DLL3, DPYSL3, DPYSL4, DPYSL5, DRD2, DTX3, DUSP8, DYNLL2, EFNB1,
EFS, ELAVL3, ELFN1, EPHA8, EPN1, EVI5L, EXOC7, FAM171A2, FAM219A, FAM89B, FANK1, FBLL1, FBXL19, FIMP1, FJX1, FNDC5, FOXO6, FSCN1, FZD8, GAP43, GDAP1L1, GDF11, GDI1, GIPC1, GLIS2,
GNA11, GNAS, GNAZ, GNB1, GNG3, GNG4, GNG8, GPC1, GPC2, GPRIN1, GPSM1, GRIK5, H2BW2, HAS3, IGF2BP2, IGFBP2, IGLJ3, IGSF21, IGSF3, INA, INSM1, INSM2, IRX4, ISLR2, ITGA7,
KHDRBS3, KIAA1549, KIF21B, KIF3C, KIF5C, KLC1, KLHDC8B, KLHL35, L1CAM, LEMD1, LHFPL4, LHX2, LHX5, LINGO1, LINGO2, LLGL1, LMTK3, LRRC4B, LRRN1, LTBP4, LZTS2, MAGEF1, MAP1B, MAP4K4, MAP7D1,
MAPK11, MARCKSL1, MARK4, MARVELD1, MAST2, MATCAP1, MDGA1, MEGF8, MEIS3, MEX3A, MGAT3, MGAT4B, MICALL1, MIDN, MLLT1, MPP3, MPRIP, MRC2, MSANTD4, MTCH1, MTCL2, MTND4P11, MXRA7, MYL6B, MYMK,
MYO1C, MYT1, NACAD, NAT14, NAV1, NBL1, NCAM1, NDN, NDST1, NECTIN1, NEFM, NES, NEUROG1, NFASC, NHLH1, NICOL1, NLGN2, NPDC1, NSG2, NUMBL, NXN, NXPH4, NYAP1, PALM, PCBP4,
PCGF2, PHF21B, PIK3R2, PIP4K2B, PLEKHG5, PLPPR2, PLPPR3, PLXNA1, PLXNA3, PPDPF, PPFIA3, PRR36, PRRC2B, PTMS, PTOV1, PTPRF, PTPRS, PXDN, RAB11FIP3, RAB15, RBFOX2, RCOR2, REEP2, RING1, RNF112,
ROBO3, RP11-283C24.2, RP11-325O24.5, RP11-841C19.1, RP5-878I13.1, RPS15AP38, RTL8C, RUFY3, RUSC1, SBK1, SCRIB, SCRT1, SCX, SDC3, SELENON, SEMA3F, SEPTIN3, SERINC2, SEZ6L2, SH3GL1, SH3PXD2A, SHC2, SHD, SHISA7, SLC35E2B,
SLIT1, SMARCA4, SMPD3, SNRPEP10, SORCS2, SOX11, SOX12, SREBF2, SSBP3, ST6GALNAC4P1, STMN2, STMN3, STMN4, TBC1D16, TBR1, TCAF1, THSD1, TIMP2, TMEM121B, TMEM132A, TMEM163, TMEM201, TP53I11, TRH, TSPAN11,
TSPAN18, TSR3, TTYH3, TUBA1A, TUBB2A, TUBB2B, TUBB3, UCHL1, UNCX, VAT1, VPS37D, WDR86, XKR7, ZBTB46, ZCCHC12, ZFAND3, ZFHX2, ZFTA, ZIC1, ZMAT2, ZNF219, ZNF358, ZNF516, ZSCAN18

Gene list: GPR153 IDG GPCR ARCHS4 coexpression
